# Dexchlorpheniramine H1-Antihistamine Action

Organism: Mus musculus
Source: SMPDB, Enrichment Map gene sets
Note: members projected from human orthologs

Genes (8):
- Gnaq (guanine nucleotide binding protein, alpha q polypeptide)
- Gng2 (guanine nucleotide binding protein (G protein), gamma 2)
- Itpr1 (inositol 1,4,5-trisphosphate receptor 1)
- Gnb1 (guanine nucleotide binding protein (G protein), beta 1)
- Nfkb1 (nuclear factor of kappa light polypeptide gene enhancer in B cells 1, p105)
- Prkcb (protein kinase C, beta)
- Hrh1 (histamine receptor H1)
- Plcb1 (phospholipase C, beta 1)

Identifier: SMP0056811
